Cell type: Type B intercalated cells of collecting duct, Kidney
Species: Mus musculus
Database: singleCellBase
Papers: Cell profiling of mouse acute kidney injury reveals conserved cellular responses to injury
Tissue: Kidney

Markers, PMID 32571916 (1):
Slc26a4
